# Proteolysis (GO:0006508)

Organism: Homo sapiens
Source: Enrichr library GO Biological Process 2026
Set type: genes annotated to a Gene Ontology biological process
Resource: http://www.geneontology.org/

Genes (358):
NLRP1 RET PRSS56 ADAMTS15 ADAMTS16 HTRA4 FAP ERAP1 THBD ADAM19 PRSS3 LAP3 NPEPL1 CTRC CASP3 ATG4D RBX1 TMPRSS2 MMP26 CTRB1 BACE1 PSMB11 MMP7 METAP2 OGT
PRSS38 XPNPEP3 ST14 TPSD1 PRSS55 RNPEP CLPX NRDC ADAM32 LVRN TMPRSS6 PRSS50 CTSG PRSS41 MMP17 LONP2 FBXO6 MIPEP PCSK1 ENDOU TINAGL1 NRIP3 CNDP2 ERMP1 CELA3A
ADAMTS8 PLG CTSZ TASP1 ADAMTS3 PSEN2 PRSS51 TMPRSS11A SPCS1 MMP25 OLR1 FBXL2 XPNPEP1 UFSP2 VHL SPPL2A PRSS1 MMP10 NPEPPS F3 ADAM7 ADAM30 MMP20 CAPN2 PSMB5
ZMPSTE24 SPPL3 SPPL2C TMPRSS11F CAPN14 PCSK7 FBXL6 PSEN1 FURIN ECEL1 PLAU ADAMTS14 SPG7 MMP3 KEL HGF ADAM12 ECE2 CASP1 MASP1 ERAP2 ADAMTS20 TPSG1 SVBP ELANE
KLK13 HPN RHBDD1 ADAM29 HABP2 CAPN1 PREP TMPRSS5 CTSA CPD FCN2 UBA3 PMPCA SDE2 CLN3 CPA3 ADGRV1 PEPD PSMC4 TRHDE F12 DPP3 HTRA1 ADAMTS17 USP25
PCSK2 PCSK6 TMPRSS11D HTRA2 CAPN7 MMP24 CFH FBXO2 KLK3 APEH PRSS8 TYSND1 TPSAB1 NCSTN LNPEP MMP9 CTSH BLMH CTSL ACE PRSS2 WFDC2 PRSS22 F9 MBL2
PHEX UBD AEBP1 FCN3 CAPNS1 CAPN6 CAPN13 MMP16 CNDP1 FOLH1 ADAMTS5 MMP12 ADAMTS7 CAPN8 FBXW2 CASP7 ATG4C PGA4 LACTB ADAM11 ASPRV1 ADAM10 ADAMTS2 ADAMTS13 SRGN
CFD DPP9 HTRA3 FAM111A CPB2 BTRC IDE ADAM15 PARL MALT1 TMPRSS11B PRSS57 CAPN3 CAPN12 ATG4B TPP1 TPSB2 CASP6 CTSF MBTPS1 PGA5 LCN1 ADAMTS18 BACE2 UBE3A
FCN1 NEDD8 NAPSA KLK12 ADAM2 IMMP1L RNPEPL1 CAPN9 ATG4A TRABD2B CAPN11 ADAMTS6 TLL1 TMPRSS7 CASP4 LRP8 PGA3 PRSS21 VASH1 FBXO3 F11 CPA1 MASP2 SPPL2B PRTN3
IMMP2L CARD8 ADAMTS12 PTCH1 DDI2 CPN1 F10 PRSS54 MMP11 APH1A APH1B ADAM22 CTSE TMPRSS13 CPQ CELA3B COLEC11 MMP19 HGFAC SPRTN CASP8 CPO ADAM28 PGC TPP2
ADAM33 PCOLCE C3 CUL7 MMP2 CTSO MMP1 CASP2 PRRG2 ADAM20 TMPRSS12 ADAMTS9 AZU1 ACTMAP TBL1X ADAM8 CELA2B F8 TMPRSS3 ADAMDEC1 CAPN15 CELA1 TRABD2A MME BMP1
CTSB PRSS27 KLK4 AFG3L2 SEC11A CPA5 PSENEN CTSD PAPPA MMP8 ADAM21 HM13 PITRM1 PRRG1 MMP15 PMPCB CTSK TMPRSS11E CTRL TMPRSS15 PM20D2 SPCS3 SPCS2 MMEL1 CASP5
PROC CPE KLKB1 CLPP PRRG3 NRIP2 MMP14 ECE1 KLK14 F7 ADAM23 CPNE1 PLAT REN GGT1 EEF1AKMT4-ECE2 SEC11C CTSC CPM F2 CELA2A CPA6 F5 CPA4 DPP8
TMPRSS4 CPB1 ADAMTS4 PRSS33 DPP4 CPA2 CPZ LGMN PRRG4 PIP CAPN5 PROZ PCSK4 TLL2 PCSK5 CTRB2 GGT5 COLEC10 ADAMTS10 ADAM9 CFI ACAN CAPN10 ADAM18 VASH2
ADAMTS19 MMP13 ADAM17 CTSS PRSS48 NAALAD2 ADAMTS1 PAPPA2
